# skeletal muscle cell differentiation

Organism: Homo sapiens
Source: Harmonizome dataset GO Biological Process Annotations 2015
Set type: biological process

The process in which a relatively unspecialized cell acquires specialized features of a skeletal muscle cell, a somatic cell located in skeletal muscle. (Gene Ontology, GO_0035914)

Genes (50):
MYOD1, EGR2, MYF6, KLHL41, NUPR1, SCX, PLAGL1, KLF5, MYOG, SOX8, ANKRD2, MYF5, ATF3, SIX4, BTG2, MEF2D, LEMD3, SMYD1, ASB2, FOS, FOXN2, MYLK2, ANKRD33, HLF, EMD,
HEYL, CDON, PAX5, PHOX2B, SOX11, HMG20B, ZNF689, MEGF10, EGR1, GTF3C5, BCL9L, SAP30, RB1, KLHL40, VAX1, LEMD2, BCL9, NOTCH1, DMRTA2, WNT3A, EOMES, MAFF, COPS2, HIVEP3, ANKRD1

Link: http://amigo.geneontology.org/amigo/term/GO:0035914
